Broad phalanx of the toes
Homo sapiens, Human Phenotype Ontology gene annotations

Increased width of phalanx of one or more toes.

Identifier: HP:0010174
Synonyms: Wide toe bones
Parent terms: is a Broad phalanx; is a Abnormal toe phalanx morphology; is a Abnormal lower limb bone morphology
Child terms with annotated genes: Broad hallux phalanx (22); Broad distal phalanx of the toes (5); Broad proximal phalanx of toe (3)

Genes with this phenotype in their diseases (24):
- SCN1B (sodium voltage-gated channel beta subunit 1): Early infantile developmental and epileptic encephalopathy (ORPHA:1934, very rare)
- SIK1 (salt inducible kinase 1): Early infantile developmental and epileptic encephalopathy (ORPHA:1934, very rare)
- WDR19 (WD repeat domain 19): cranioectodermal dysplasia 4 (OMIM:614378, 2/2)
- NEUROD2 (neuronal differentiation 2): Early infantile developmental and epileptic encephalopathy (ORPHA:1934, very rare)
- PNKP (polynucleotide kinase 3'-phosphatase): Early infantile developmental and epileptic encephalopathy (ORPHA:1934, very rare)
- SCN2A (sodium voltage-gated channel alpha subunit 2): Early infantile developmental and epileptic encephalopathy (ORPHA:1934, very rare)
- GRIN1 (glutamate ionotropic receptor NMDA type subunit 1): Early infantile developmental and epileptic encephalopathy (ORPHA:1934, very rare)
- BMPR1A (bone morphogenetic protein receptor type 1A): Juvenile polyposis of infancy (ORPHA:79076, occasional)
- CDKL5 (cyclin dependent kinase like 5): Early infantile developmental and epileptic encephalopathy (ORPHA:1934, very rare)
- CACNA1E (calcium voltage-gated channel subunit alpha1 E): Early infantile developmental and epileptic encephalopathy (ORPHA:1934, very rare)
- SLC32A1 (solute carrier family 32 member 1): Early infantile developmental and epileptic encephalopathy (ORPHA:1934, very rare)
- GNAO1 (G protein subunit alpha o1): Early infantile developmental and epileptic encephalopathy (ORPHA:1934, very rare)
- CASK (calcium/calmodulin dependent serine protein kinase): Early infantile developmental and epileptic encephalopathy (ORPHA:1934, very rare)
- PIGP (phosphatidylinositol glycan anchor biosynthesis class P): Early infantile developmental and epileptic encephalopathy (ORPHA:1934, very rare)
- RHOBTB2 (Rho related BTB domain containing 2): Early infantile developmental and epileptic encephalopathy (ORPHA:1934, very rare)
- LGI1 (leucine rich glioma inactivated 1): Early infantile developmental and epileptic encephalopathy (ORPHA:1934, very rare)
- TRIM8 (tripartite motif containing 8): Early infantile developmental and epileptic encephalopathy (ORPHA:1934, very rare)
- KCNA1 (potassium voltage-gated channel subfamily A member 1): Early infantile developmental and epileptic encephalopathy (ORPHA:1934, very rare)
- PIGQ (phosphatidylinositol glycan anchor biosynthesis class Q): Early infantile developmental and epileptic encephalopathy (ORPHA:1934, very rare)
- PTEN (phosphatase and tensin homolog): Juvenile polyposis of infancy (ORPHA:79076, occasional)
- GRM7 (glutamate metabotropic receptor 7): Early infantile developmental and epileptic encephalopathy (ORPHA:1934, very rare)
- ARX (aristaless related homeobox): Early infantile developmental and epileptic encephalopathy (ORPHA:1934, very rare)
- DMXL2 (Dmx like 2): Early infantile developmental and epileptic encephalopathy (ORPHA:1934, very rare)
- SLC25A22 (solute carrier family 25 member 22): Early infantile developmental and epileptic encephalopathy (ORPHA:1934, very rare)

Further genes annotated to more specific terms (24):
EP300, SUMF1, GPC4, SALL4, SALL1, MED25, HOXD13, EFNB1, GATA4, SATB2, FGFR1, HOXA13, BMP2, KCNJ8, FGFR2, ROR2, CTCF, CREBBP, NXN, ABCC9, HS2ST1, DACT1, GLI3, FLI1
